Kinase: STK39 (serine/threonine kinase 39)
Species: Homo sapiens
Database: KEA3, HIPPIE library
Content: binding partners from HIPPIE

Interacting proteins (42):
STK39 MCM2 TSC22D2 HSPH1 MBP PCNA MAPK14 RELL2 PRKCQ NUBP1 RELT RELL1 LAMP2 NOL3 TOMM22 CAB39 CDC25B TSLIG2 KLRG2 OTOF SLC12A6 CTNNB1 WNK4 XPNPEP1 SLC12A2
ARX HIF1A LMTK1 API5 FKBP9 RHOA SPP1 SLC12A1 EHD1 HSCB ST8SIA4 ATL2 PSG1 PTGIR CAPG TSC22D4 GSN
